Organism: Caenorhabditis elegans
Source: Alliance of Genome Resources disease annotations
Evidence codes: IEA electronic annotation

Associated genes (5):
- wrt-1 (Warthog protein 1 N-product): implicated via orthology, IEA based on SHH (Hsa)
- wrt-4 (Warthog protein 4 N-product): implicated via orthology, IEA based on SHH (Hsa)
- wrt-6 (Warthog protein 6 N-product): implicated via orthology, IEA based on SHH (Hsa)
- wrt-7 (Warthog protein 1): implicated via orthology, IEA based on SHH (Hsa)
- wrt-8 (Warthog protein 8 N-product): implicated via orthology, IEA based on SHH (Hsa)

Disease: solitary median maxillary central incisor
A tooth disease characterized by single deciduous and parmanent maxillary central incisor that may be isolated or occur with a range of other systemic anomalies that has material basis in heterozygous mutation in SHH on chromosome 7q36.3.
Identifier: DOID:0111380
Synonyms: fused incisors; single central maxillary incisor; single median maxillary central incisor; single upper central incisor; SMMCI; SMMCI syndrome
Parent terms: is a autosomal dominant disease; is a anodontia
